Organism: Mus musculus
Source: Gene Ontology annotations
Aspect: biological process
Evidence codes: IBA biological aspect of ancestor; IDA direct assay; IEA electronic annotation; IGI genetic interaction; IMP mutant phenotype; ISO sequence orthology; ISS sequence or structural similarity; NAS non-traceable author statement

Genes annotated directly (80):
- Agap3 (ArfGAP with GTPase domain, ankyrin repeat and PH domain 3): acts upstream of or within, IDA PMID:16461359 | involved in, IBA
- Apc (APC, WNT signaling pathway regulator): involved in, NAS PMID:9601641
- Apc2 (APC regulator of WNT signaling pathway 2): involved in, NAS PMID:9601641
- Appbp2 (amyloid beta precursor protein binding protein 2): involved in, IDA PMID:35978186; ISS; IBA; IEA; 1 more
- Armc5 (armadillo repeat containing 5): involved in, IDA PMID:35862218; ISS; IEA; ISO
- Asb2 (ankyrin repeat and SOCS box-containing 2): involved in, IMP PMID:29374072; IMP PMID:23632887; ISS; IBA; 2 more
- Atxn3 (ataxin 3): involved in, IMP PMID:21855799; IBA
- Axin1 (axin 1): involved in, NAS PMID:9601641
- Axin2 (axin 2): involved in, NAS PMID:9601641
- Bag6 (BCL2-associated athanogene 6): involved in, IMP PMID:26692333
- Bmal1 (basic helix-loop-helix ARNT like 1): involved in, IMP PMID:23395176
- Clock (clock circadian regulator): involved in, IDA PMID:23395176
- Csnk1a1 (casein kinase 1, alpha 1): involved in, NAS PMID:9601641
- Cul3 (cullin 3): acts upstream of or within, IGI with Spop (has input Pdx1) PMID:20811152; ISO | involved in, ISS; IBA; IEA; ISO
- Cul4a (cullin 4A): acts upstream of or within, IDA (has input Cdkn1b) PMID:16467204 | involved in, IBA; IEA; ISO
- Cul5 (cullin 5): acts upstream of or within, ISO | involved in, IMP PMID:17974915; IMP PMID:24210661; ISO
- Ddb1 (damage specific DNA binding protein 1): acts upstream of or within, ISO | involved in, ISS; IBA; IEA; ISO
- Derl1 (Der1-like domain family, member 1): involved in, IMP PMID:26692333
- Edem3 (ER degradation enhancer, mannosidase alpha-like 3): acts upstream of or within, IDA PMID:16431915
- Epm2a (epilepsy, progressive myoclonic epilepsy, type 2 gene alpha): acts upstream of or within, IMP PMID:24914213
- Faf2 (Fas associated factor family member 2): involved in, IMP PMID:26692333
- Fbxl19 (F-box and leucine-rich repeat protein 19): acts upstream of or within, IGI with Gsk3b PMID:22660580; IGI with Il33 PMID:22660580; ISO | involved in, IBA; IEA; ISO
- Fbxl3 (F-box and leucine-rich repeat protein 3): involved in, IMP PMID:17462724
- Fbxo11 (F-box protein 11): acts upstream of or within, ISO | involved in, ISS; IBA; IEA; ISO
- Fbxo31 (F-box protein 31): acts upstream of or within, ISO | involved in, ISS; IEA; ISO
- Fbxo45 (F-box protein 45): involved in, IDA PMID:19996097; IBA
- Fbxw11 (F-box and WD-40 domain protein 11): acts upstream of or within, ISO | involved in, ISS; ISO
- Fbxw7 (F-box and WD-40 domain protein 7): acts upstream of or within, ISO | involved in, ISO
- Gba1 (glucosylceramidase beta 1): acts upstream of or within, IMP PMID:23707074
- Gsk3a (glycogen synthase kinase 3 alpha): involved in, IDA PMID:16543145; NAS PMID:9601641
- Gsk3b (glycogen synthase kinase 3 beta): acts upstream of or within, ISO | involved in, NAS PMID:9601641
- Herc2 (HECT and RLD domain containing E3 ubiquitin protein ligase 2): involved in, IMP PMID:26692333; IEA; ISO
- Huwe1 (HECT, UBA and WWE domain containing 1): involved in, IDA PMID:29331071
- Keap1 (kelch-like ECH-associated protein 1): acts upstream of or within, ISO | involved in, IBA; IEA; ISO
- Klhl22 (kelch-like 22): acts upstream of or within, ISO | involved in, ISS; IBA; IEA; ISO
- Klhl3 (kelch-like 3): acts upstream of or within, ISO | involved in, IBA; IEA; ISO
- Naglu (alpha-N-acetylglucosaminidase (Sanfilippo disease IIIB)): acts upstream of or within, IMP PMID:19386237
- Nhlrc1 (NHL repeat containing 1): acts upstream of or within, IMP PMID:24914213 | involved in, ISS; IBA; IEA; ISO
- Nploc4 (NPL4 homolog, ubiquitin recognition factor): involved in, IBA; IEA
- Otud5 (OTU domain containing 5): acts upstream of or within, IDA (has input Ubr5) PMID:25470037; IDA (has input Rorc) PMID:25470037; IMP (has input Ubr5) PMID:25470037; IMP (has input Rorc) PMID:25470037
- Pmp22 (peripheral myelin protein 22): acts upstream of or within, IMP PMID:15748170
- Ppp2cb (protein phosphatase 2 (formerly 2A), catalytic subunit, beta isoform): acts upstream of or within, IMP PMID:16717086
- Ppp2r5c (protein phosphatase 2, regulatory subunit B', gamma): acts upstream of or within, ISO PMID:16717086
- Psma5 (proteasome subunit alpha 5): involved in, IEA; IBA; ISO
- Psmb3 (proteasome (prosome, macropain) subunit, beta type 3): involved in, IEA; IBA; ISO
- Psmb5 (proteasome (prosome, macropain) subunit, beta type 5): acts upstream of or within, IDA PMID:15198663 | involved in, IBA; IEA; ISO
- Rab40c (Rab40C, member RAS oncogene family): acts upstream of or within, ISO | involved in, ISS; IEA; ISO
- Rbx1 (ring-box 1): acts upstream of or within, ISO | involved in, ISS; IEA; ISO
- Rnf170 (ring finger protein 170): acts upstream of or within, IDA PMID:31076723
- Rnf34 (ring finger protein 34): involved in, IMP PMID:22064484; IBA; IEA; ISO
- Rnf7 (ring finger protein 7): acts upstream of or within, ISO | involved in, IDA PMID:24210661; IEA; ISO
- Siah1a (siah E3 ubiquitin protein ligase 1A): involved in, IDA PMID:16615911; IMP PMID:28546513; IBA; ISO
- Siah1b (siah E3 ubiquitin protein ligase 1B): involved in, ISS; IBA; ISO
- Snhg15 (small nucleolar RNA host gene 15): acts upstream of or within, IDA (has input Sugt1) PMID:32483152; IMP (has input Sugt1) PMID:32483152
- Socs2 (suppressor of cytokine signaling 2): acts upstream of or within, ISO | involved in, ISS; ISO
- Socs7 (suppressor of cytokine signaling 7): involved in, IDA PMID:24210661
- Spop (speckle-type BTB/POZ protein): acts upstream of or within, IGI with Cul3 (has input Pdx1) PMID:20811152 | involved in, ISS; IBA; IEA; ISO
- Spsb3 (splA/ryanodine receptor domain and SOCS box containing 3): acts upstream of or within, ISO | involved in, ISS; IBA; IEA; ISO
- Stub1 (STIP1 homology and U-Box containing protein 1): involved in, IMP PMID:21855799; IDA PMID:35710596; ISS; IBA; 2 more
- Tbl1x (transducin beta like 1 X-linked): acts upstream of or within, IMP PMID:14980219 | involved in, IEA
- Tbl1xr1 (Tbl1x/y related 1): acts upstream of or within, IMP PMID:14980219 | involved in, IEA
- Tbx21 (T-box 21): involved in, IMP PMID:23616576
- Trim30a (tripartite motif-containing 30A): involved in, IDA PMID:26114947
- Trim38 (tripartite motif-containing 38): acts upstream of or within, IDA PMID:22539786; IMP PMID:22539786
- Trim63 (tripartite motif-containing 63): acts upstream of or within, IDA PMID:15601779
- Trim72 (tripartite motif-containing 72): acts upstream of or within, IMP (has input Irs1) PMID:23965929 | involved in, IBA
- Ube2a (ubiquitin-conjugating enzyme E2A): acts upstream of or within, ISO | involved in, IBA
- Ube2d3 (ubiquitin-conjugating enzyme E2D 3): acts upstream of or within, IDA PMID:15601779 | involved in, ISS; ISO
- Ube2h (ubiquitin-conjugating enzyme E2H): acts upstream of or within, IGI with Trim72 (has input Irs1) PMID:23965929
- Ube2s (ubiquitin-conjugating enzyme E2S): acts upstream of or within, ISO | involved in, ISO
- Ube2w (ubiquitin-conjugating enzyme E2W (putative)): involved in, IMP PMID:21855799; IBA; ISO
- Ube3a (ubiquitin protein ligase E3A): involved in, IDA PMID:30020076
- Ube4b (ubiquitination factor E4B): acts upstream of or within, ISO PMID:23509263
- Usp44 (ubiquitin specific peptidase 44): involved in, IDA PMID:21853124
- Vcp (valosin containing protein): involved in, IMP PMID:26692333; ISS; IBA; IEA; 1 more
- Vhl (von Hippel-Lindau tumor suppressor): involved in, ISS; IBA; ISO
- Wwp1 (WW domain containing E3 ubiquitin protein ligase 1): involved in, IMP PMID:19047365; IMP PMID:19561640; IBA
- Wwp2 (WW domain containing E3 ubiquitin protein ligase 2): involved in, IMP PMID:19997087; ISS; IBA; IEA; 1 more
- Zfand2b (zinc finger, AN1 type domain 2B): involved in, IMP PMID:26692333; IBA; IEA; ISO
- Znrf1 (zinc and ring finger 1): involved in, IDA PMID:22057101; IBA

Genes annotated directly: acts upstream of or within, ISO (34):
- Agt (angiotensinogen)
- Akt1 (Akt serine/threonine kinase 1)
- Atm (ataxia telangiectasia mutated)
- Cdk7 (cyclin dependent kinase 7)
- Eif2ak3 (eukaryotic translation initiation factor 2 alpha kinase 3)
- Epo (erythropoietin)
- Epor (erythropoietin receptor)
- Fbxl22 (F-box and leucine-rich repeat protein 22)
- Foxo4 (forkhead box O4)
- Ghr (growth hormone receptor)
- Igf2bp2 (insulin-like growth factor 2 mRNA binding protein 2)
- Jak2 (Janus kinase 2)
- Myc (Myc proto-oncogene, bHLH transcription factor)
- Naa30 (N(alpha)-acetyltransferase 30, NatC catalytic subunit)
- Nlrp4a (NLR family, pyrin domain containing 4A)
- Nlrp4b (NLR family, pyrin domain containing 4B)
- Nlrp4c (NLR family, pyrin domain containing 4C)
- Nlrp4e (NLR family, pyrin domain containing 4E)
- Nlrp4f (NLR family, pyrin domain containing 4F)
- Otub1 (OTU domain, ubiquitin aldehyde binding 1)
- Pam (peptidylglycine alpha-amidating monooxygenase)
- Ppp3ca (protein phosphatase 3, catalytic subunit, alpha isoform)
- Prkaa1 (protein kinase, AMP-activated, alpha 1 catalytic subunit)
- Prkca (protein kinase C, alpha)
- Smad3 (SMAD family member 3)
- Src (src proto-oncogene, non-receptor tyrosine kinase)
- Srms (src-related kinase lacking C-terminal regulatory tyrosine and N-terminal myristylation sites)
- Tgfb1 (transforming growth factor, beta 1)
- Trim25 (tripartite motif-containing 25)
- Ube2f (ubiquitin-conjugating enzyme E2F (putative))
- Ufl1 (UFM1 specific ligase 1)
- Usp38 (ubiquitin specific peptidase 38)
- Xbp1 (X-box binding protein 1)
- Ywhag (tyrosine 3-monooxygenase/tryptophan 5-monooxygenase activation protein, gamma polypeptide)

Genes annotated directly: involved in, ISS; ISO (10):
- Ankrd9 (ankyrin repeat domain 9)
- Cdc34 (cell division cycle 34)
- Dnajb2 (DnaJ heat shock protein family (Hsp40) member B2)
- Klhdc3 (kelch domain containing 3)
- Mta1 (metastasis associated 1)
- Pcbp2 (poly(rC) binding protein 2)
- Rnf187 (ring finger protein 187)
- Trim36 (tripartite motif-containing 36)
- Trim9 (tripartite motif-containing 9)
- Zswim8 (zinc finger SWIM-type containing 8)

Genes annotated directly: involved in, IBA; IEA; ISO (23):
Smurf2, Rbck1, Psmb6, Psmb2, Klhl6, Ube2b, Psma7, Psma3, Sh3bgrl, Kcmf1, Ercc8, Psma4, Itch, Cop1, Psma2, Psmb8, Pja2, Dtx4, Psma1, Psma6, Cul4b, Psmb7, Psmb4

Genes annotated directly: acts upstream of or within, ISO | involved in, IEA; ISO (5):
- Arih2 (ariadne RBR E3 ubiquitin protein ligase 2)
- Cul1 (cullin 1)
- Fbxo9 (F-box protein 9)
- Skp1 (S-phase kinase-associated protein 1)
- Ube2c (ubiquitin-conjugating enzyme E2C)

Genes annotated directly: involved in, ISS; IEA; ISO (21):
- Asb11 (ankyrin repeat and SOCS box-containing 11)
- Asb9 (ankyrin repeat and SOCS box-containing 9)
- Birc2 (baculoviral IAP repeat-containing 2)
- Btrc (beta-transducin repeat containing protein)
- Dcaf1 (DDB1 and CUL4 associated factor 1)
- Fbxl17 (F-box and leucine-rich repeat protein 17)
- Fbxw5 (F-box and WD-40 domain protein 5)
- Fbxw8 (F-box and WD-40 domain protein 8)
- Kif14 (kinesin family member 14)
- Klhdc2 (kelch domain containing 2)
- Lrrc58 (leucine rich repeat containing 58)
- Nfe2l2 (nuclear factor, erythroid derived 2, like 2)
- Peli1 (pellino 1)
- Pml (promyelocytic leukemia)
- Rnf122 (ring finger protein 122)
- Rnf126 (ring finger protein 126)
- Sirt1 (sirtuin 1)
- Sirt2 (sirtuin 2)
- Skp2 (S-phase kinase-associated protein 2)
- Topors (topoisomerase I binding, arginine/serine-rich)
- Trim13 (tripartite motif-containing 13)

Genes annotated directly: involved in, IBA (133):
Siah2, Asb18, Klhl8, Trim3, Klhl41, Rnf145, Ivns1abp, Kctd5, Pramel30, Psmd6, Pramel33, Ubxn11, Ubxn2a, Pramel29, Armc8, Klhl7, Nsfl1c, Pramel45, Pramel1, Trim2, Gid8, Klhl24, Oog1, Klhl11, Wdr26,
Ubxn7, Ranbp10, Pramel21, Klhl18, Kctd2, Asb14, Fem1a, Asb16, Lrrc75a, Plaa, Ranbp9, Dtx2, Pramel41, Psmd14, Rhobtb3, Spsb2, Pramel44, Psmd7, Pramel22, Psma8, Pramel38, Psmd8, Klhl35, Hectd1, Dtx3,
Pramel35, Pramel51, Rnf115, Klhl2, Pramel23, Pramel19, Spsb4, Rnf181, Klhl17, Oog2, Klhl1, Psmb11, Syvn1, Gid4, Pramel40, Nhlrc3, Pramel43, Psmc3, Pramel24, Klhl30, Psmc2, Psmd1, Tdpoz9, Pramel25, Psmc1,
Pramel14, Klhl9, Klhl21, Ubxn2b, Klhl40, Pramel11, Psmb10, Kbtbd2, Fbxo10, Klhl23, Klhl12, Pramel47, Gan, Klhl4, Asb1, Zfand2a, Pramel18, Ube2g1, Klhl36, Pramel53, Pramel26, Psmd4, Kbtbd12, Dtx1, Pramel42,
Pja1, Klhl28, Klhl38, Dcaf11, Dtx3l, Pramel16, Pramel28, Psmc6, Pramel7, Kbtbd8, Dtl, Pramel46, Ube3d, Ipp, Psmd2, Afg2b, Ccin, Klhl26, Klhl32, Klhl10, Fem1al, Trim71, Sharpin, Znrf2, Rnf139,
Psmc4, Kbtbd3, Oog3, Klhl29, Klhl13, Pramel31, Pramel15, Spsb1

Genes annotated directly: involved in, IEA; ISO (23):
- Ambra1 (autophagy/beclin 1 regulator 1)
- Arrb1 (arrestin, beta 1)
- Arrb2 (arrestin, beta 2)
- Ctnnb1 (catenin beta 1)
- Dcaf13 (DDB1 and CUL4 associated factor 13)
- Ddit3 (DNA-damage inducible transcript 3)
- Fbxo28 (F-box protein 28)
- Fbxo7 (F-box protein 7)
- Kat5 (K(lysine) acetyltransferase 5)
- Lztr1 (leucine-zipper-like transcriptional regulator, 1)
- Mdm2 (MDM2 proto-oncogene)
- Prkn (parkin RBR E3 ubiquitin protein ligase)
- Psmb1 (proteasome (prosome, macropain) subunit, beta type 1)
- Rnf7l (ring finger protein 7 like)
- Smad6 (SMAD family member 6)
- Trim26 (tripartite motif-containing 26)
- Trim28 (tripartite motif-containing 28)
- Trim45 (tripartite motif-containing 45)
- Ube2d1 (ubiquitin-conjugating enzyme E2D 1)
- Ubr1 (ubiquitin protein ligase E3 component n-recognin 1)
- Ubr2 (ubiquitin protein ligase E3 component n-recognin 2)
- Ubr4 (ubiquitin protein ligase E3 component n-recognin 4)
- Znrd2 (zinc ribbon domain containing 2)

Genes annotated directly: involved in, ISS; IBA; IEA; ISO (18):
- Asb7 (ankyrin repeat and SOCS box-containing 7)
- Crbn (cereblon)
- Fem1b (fem 1 homolog b)
- Fem1c (fem 1 homolog c)
- Hectd3 (HECT domain E3 ubiquitin protein ligase 3)
- Kctd10 (potassium channel tetramerisation domain containing 10)
- Kctd13 (potassium channel tetramerisation domain containing 13)
- Klhl20 (kelch-like 20)
- Klhl42 (kelch-like 42)
- Marchf6 (membrane associated ring-CH-type finger 6)
- Pcnp (PEST proteolytic signal containing nuclear protein)
- Psmc5 (protease (prosome, macropain) 26S subunit, ATPase 5)
- Rffl (ring finger and FYVE like domain containing protein)
- Rnf186 (ring finger protein 186)
- Rnf216 (ring finger protein 216)
- Rnf4 (ring finger protein 4)
- Spopl (speckle-type BTB/POZ protein-like)
- Tnfaip1 (tumor necrosis factor, alpha-induced protein 1 (endothelial))

Genes annotated directly: involved in, IEA; IBA (5):
- Maea (macrophage erythroblast attacher)
- Rad23a (RAD23 homolog A, nucleotide excision repair protein)
- Rad23b (RAD23 homolog B, nucleotide excision repair protein)
- Rmnd5a (required for meiotic nuclear division 5 homolog A)
- Rmnd5b (required for meiotic nuclear division 5 homolog B)

Genes annotated directly: involved in, ISO (12):
Znrf4, Spopfm2, Cd2ap, Ndfip2, Marchf8, Trim30b, Ndfip1, Ube2i, Cdc34b, Fbxo44, Ubr5, Nedd4l

Genes annotated directly: involved in, IEA (7):
Anapc11 Psmf1 Rab40b Traf4 Ube2n Ufd1 Usp14

Genes annotated directly: involved in, IBA; ISO (14):
- Bfar (bifunctional apoptosis regulator)
- Kbtbd6 (kelch repeat and BTB (POZ) domain containing 6)
- Kbtbd7 (kelch repeat and BTB (POZ) domain containing 7)
- Kctd17 (potassium channel tetramerisation domain containing 17)
- Psmb9 (proteasome (prosome, macropain) subunit, beta type 9 (large multifunctional peptidase 2))
- Smurf1 (SMAD specific E3 ubiquitin protein ligase 1)
- Spopfm3 (speckle-type BTB/POZ protein family member 3)
- Tdpoz1 (TD and POZ domain containing 1)
- Tdpoz2 (TD and POZ domain containing 2)
- Tdpoz3 (TD and POZ domain containing 3)
- Tdpoz4 (TD and POZ domain containing 4)
- Tdpoz5 (TD and POZ domain containing 5)
- Tdpoz8 (TD and POZ domain containing 8)
- Trip12 (thyroid hormone receptor interactor 12)

Complexes and other annotated entities (8):
- Beta-catenin destruction core complex, Apc-Axin1-Gsk3b variant: involved in, NAS PMID:9601641
- Beta-catenin destruction core complex, Apc2-Axin2-Gsk3a variant: involved in, NAS PMID:9601641
- Beta-catenin destruction core complex, Apc2-Axin1-Gsk3a variant: involved in, NAS PMID:9601641
- Beta-catenin destruction core complex, Apc-Axin2-Gsk3a variant: involved in, NAS PMID:9601641
- Beta-catenin destruction core complex, Apc-Axin2-Gsk3b variant: involved in, NAS PMID:9601641
- Beta-catenin destruction core complex, Apc2-Axin2-Gsk3b: involved in, NAS PMID:9601641
- Beta-catenin destruction core complex, Apc2-Axin1-Gsk3b variant: involved in, NAS PMID:9601641
- Beta-catenin destruction core complex, Apc-Axin1-Gsk3a variant: involved in, NAS PMID:9601641

Further genes annotated to more specific terms (84):
- Abce1 (ATP-binding cassette, sub-family E member 1)
- Akirin2 (akirin 2)
- Amn1 (antagonist of mitotic exit network 1)
- Anapc1 (anaphase promoting complex subunit 1)
- Anapc10 (anaphase promoting complex subunit 10)
- Anapc13 (anaphase promoting complex subunit 13)
- Anapc15 (anaphase promoting complex C subunit 15)
- Anapc16 (anaphase promoting complex subunit 16)
- Anapc2 (anaphase promoting complex subunit 2)
- Anapc4 (anaphase promoting complex subunit 4)
- Anapc5 (anaphase-promoting complex subunit 5)
- Anapc7 (anaphase promoting complex subunit 7)
- Ascc2 (activating signal cointegrator 1 complex subunit 2)
- Ascc3 (activating signal cointegrator 1 complex subunit 3)
- Ate1 (arginyltransferase 1)
- Ccnf (cyclin F)
- Cdc16 (CDC16 cell division cycle 16)
- Cdc20 (cell division cycle 20)
- Cdc20b (cell division cycle 20B)
- Cdc23 (CDC23 cell division cycle 23)
- Cdc26 (cell division cycle 26)
- Cdc27 (cell division cycle 27)
- Cul2 (cullin 2)
- Dcaf12 (DDB1 and CUL4 associated factor 12)
- Dmac2 (distal membrane arm assembly complex 2)
- Ecrg4 (ECRG4 augurin precursor)
- Elob (elongin B)
- Elobl (elongin B-like)
- Eloc (elongin C)
- Fbxl12 (F-box and leucine-rich repeat protein 12)
- Fbxl13 (F-box and leucine-rich repeat protein 13)
- Fbxl14 (F-box and leucine-rich repeat protein 14)
- Fbxl15 (F-box and leucine-rich repeat protein 15)
- Fbxl16 (F-box and leucine-rich repeat protein 16)
- Fbxl18 (F-box and leucine-rich repeat protein 18)
- Fbxl2 (F-box and leucine-rich repeat protein 2)
- Fbxl20 (F-box and leucine-rich repeat protein 20)
- Fbxl21 (F-box and leucine-rich repeat protein 21)
- Fbxl4 (F-box and leucine-rich repeat protein 4)
- Fbxl5 (F-box and leucine-rich repeat protein 5)
- Fbxl6 (F-box and leucine-rich repeat protein 6)
- Fbxl7 (F-box and leucine-rich repeat protein 7)
- Fbxl8 (F-box and leucine-rich repeat protein 8)
- Fbxl9 (F-box and leucine-rich repeat protein 9)
- Fbxo17 (F-box protein 17)
- Fbxo2 (F-box protein 2)
- Fbxo22 (F-box protein 22)
- Fbxo24 (F-box protein 24)
- Fbxo27 (F-box protein 27)
- Fbxo3 (F-box protein 3)
- Fbxo38 (F-box protein 38)
- Fbxo39 (F-box protein 39)
- Fbxo4 (F-box protein 4)
- Fbxo42 (F-box protein 42)
- Fbxo46 (F-box protein 46)
- Fbxo48 (F-box protein 48)
- Fbxo6 (F-box protein 6)
- Fbxw4 (F-box and WD-40 domain protein 4)
- Flcn (folliculin)
- Fnip1 (folliculin interacting protein 1)
- Fzr1 (fizzy and cell division cycle 20 related 1)
- Klhdc1 (kelch domain containing 1)
- Klhdc10 (kelch domain containing 10)
- Klhl15 (kelch-like 15)
- Ltn1 (listerin E3 ubiquitin protein ligase 1)
- Map3k7 (mitogen-activated protein kinase kinase kinase 7)
- Mtor (mechanistic target of rapamycin kinase)
- Nccrp1 (non-specific cytotoxic cell receptor protein 1 homolog (zebrafish))
- Ncoa3 (nuclear receptor coactivator 3)
- Nemf (nuclear export mediator factor)
- Rara (retinoic acid receptor, alpha)
- Riok3 (RIO kinase 3)
- Rnf10 (ring finger protein 10)
- Rps6kb1 (ribosomal protein S6 kinase B1)
- Rragc (Ras-related GTP binding C)
- Rxra (retinoid X receptor alpha)
- Trip4 (thyroid hormone receptor interactor 4)
- Trpc4ap (transient receptor potential cation channel, subfamily C, member 4 associated protein)
- Ube2u (ubiquitin-conjugating enzyme E2U (putative))
- Ubr3 (ubiquitin protein ligase E3 component n-recognin 3)
- Usp10 (ubiquitin specific peptidase 10)
- Wwtr1 (WW domain containing transcription regulator 1)
- Zfp574 (zinc finger protein 574)
- Zfp598 (zinc finger protein 598)

GO term: proteasome-mediated ubiquitin-dependent protein catabolic process
The chemical reactions and pathways resulting in the breakdown of a protein or peptide by hydrolysis of its peptide bonds, initiated by the covalent attachment of ubiquitin, and mediated by the proteasome.
Identifier: GO:0043161
Synonyms: proteasomal pathway; proteasomal ubiquitin-dependent protein breakdown; proteasomal ubiquitin-dependent protein catabolic process; proteasomal ubiquitin-dependent protein catabolism; proteasomal ubiquitin-dependent protein degradation
Parent terms: is a ubiquitin-dependent protein catabolic process; is a proteasomal protein catabolic process
Child terms with annotated genes: anaphase-promoting complex-dependent catabolic process (24); SCF-dependent proteasomal ubiquitin-dependent protein catabolic process (70); ubiquitin-dependent protein catabolic process via the N-end rule pathway (6); cytoplasm protein quality control by the ubiquitin-proteasome system (3); nuclear protein quality control by the ubiquitin-proteasome system (7); ubiquitin-dependent protein catabolic process via the C-end degron rule pathway (18); ribosome-associated ubiquitin-dependent protein catabolic process (11)
